Transcription factor: FUS (FUS DNA/RNA binding protein)
Species: Homo sapiens
Database: TFLink, small-scale evidence

Targets (5):
- KLK3 (kallikrein related peptidase 3): inferred by curator [TRRUST]; PMID 29087512, 21909421
- DDIT3 (DNA damage inducible transcript 3): inferred by curator [TRRUST]; PMID 11162437, 29087512
- AR (androgen receptor): inferred by curator [TRRUST]; PMID 29087512, 21909421
- MDM2 (MDM2 proto-oncogene): chromatin immunoprecipitation assay, inferred by curator [GTRD, TRRUST]; PMID 17234782, 29087512, 27924024
- KLKB1 (kallikrein B1): inferred by curator [TRRUST]; PMID 29087512, 21909421
